immunodeficiency 62
Rattus norvegicus, Alliance of Genome Resources disease annotations

A B cell deficiency characterized by onset late in the first decade of life of recurrent upper and lower respiratory infections, impaired antibody response to vaccination, low levels of circulating memory B cells, and almost undetectable antibodies that has material basis in homozygous or compound heterozygous mutation in the ARHGEF1 gene on chromosome 19q13.2.

Identifier: DOID:0111991
Synonyms: ARHGEF1-RELATED CONDITION; IMD62
Parent terms: is a autosomal recessive disease; is a B cell deficiency
Evidence codes: IEA electronic annotation

Associated genes (1):
- Arhgef1 (Rho guanine nucleotide exchange factor 1): implicated via orthology, IEA based on ARHGEF1 (Hsa)
